Organism: Xenopus tropicalis
Source: Xenbase phenotype annotations

Genes whose perturbation gives this phenotype (3):
- fzd8 (frizzled class receptor 8): morpholino injection PMID:17112317
- rapgef5 (Rap guanine nucleotide exchange factor 5): mRNA injection PMID:32986719
- slc39a12 (solute carrier family 39 (zinc transporter), member 12): morpholino injection PMID:23716681

Phenotype: abnormal incomplete closing of the neural tube
Abnormally incompletely closed neural tube.
Identifier: XPO:0103453
Synonyms: abnormally incompletely closed neural tube
